Organism: Danio rerio
Source: ZFIN single-gene phenotypes, by affected structure or process
Aspect: biological process

Genes whose perturbation gives this phenotype (1):
- utp4 (UTP4 small subunit processome component): (disrupted) WT + MO2-utp4 ZDB-PUB-131119-44; (disrupted) TU + MO2-utp4 ZDB-PUB-131119-44; (disrupted) WT + MO1-utp4 ZDB-PUB-131119-44

Further genes annotated to more specific terms (1):
- srebf1 (sterol regulatory element binding transcription factor 1)

Phenotype: long-chain fatty acid metabolic process
The chemical reactions and pathways involving a long-chain fatty acid. A long-chain fatty acid has an aliphatic tail containing 13 to 22 carbons.
Identifier: GO:0001676
Synonyms: long-chain fatty acid metabolism
Parent terms: is a fatty acid metabolic process
Child terms with annotated genes: arachidonate metabolic process (1); linoleic acid metabolic process (1)
